histone H4K12ac reader activity
Caenorhabditis elegans, Gene Ontology annotations

A histone reader that recognizes a histone H4 acetylated at lysine 12.

Identifier: GO:0140011
Parent terms: is a histone H4 reader activity
Aspect: molecular function
Evidence codes: IDA direct assay

Genes annotated directly (1):
- bet-1 (Bromodomain-containing protein bet-1): enables, IDA PMID:20181741
